microvillus membrane
Bos taurus, Gene Ontology annotations

The portion of the plasma membrane surrounding a microvillus.

Identifier: GO:0031528
Parent terms: is a cell projection membrane; part of microvillus
Aspect: cellular component
Evidence codes: IBA biological aspect of ancestor; IEA electronic annotation; ISS sequence or structural similarity

Genes annotated directly (5):
- AMN (amnion associated transmembrane protein): is active in, IEA
- CUBN (cubilin): is active in, IEA
- EZR (ezrin): located in, ISS; IEA
- NHERF1 (NHERF family PDZ scaffold protein 1): located in, ISS
- PODXL (podocalyxin like): is active in, IBA

Genes annotated directly: located in, IEA (7):
- CDHR2 (cadherin related family member 2)
- MSN (moesin)
- PROM1 (prominin 1)
- PROM2 (prominin 2)
- PTPRH (protein tyrosine phosphatase receptor type H)
- SLC6A6 (solute carrier family 6 member 6)
- SLC7A11 (solute carrier family 7 member 11)
